Organism: Rattus norvegicus
Source: Gene Ontology annotations
Aspect: biological process
Evidence codes: IBA biological aspect of ancestor; IEA electronic annotation; ISO sequence orthology

Genes annotated directly (2):
- Lclat1 (lysocardiolipin acyltransferase 1): involved in, IBA
- Mboat7 (membrane bound acylglycerophosphatidylinositol O-acyltransferase MBOAT7): involved in, IEA; ISO

GO term: phosphatidylinositol acyl-chain remodeling
Remodeling the acyl chains of phosphatidylinositol, through sequential deacylation and re-acylation reactions, to generate phosphatidylinositol containing different types of fatty acid acyl chains.
Identifier: GO:0036149
Synonyms: phosphatidylinositol acyl-chain remodelling
Parent terms: is a phosphatidylinositol metabolic process
